R3/R4 cell fate commitment
Drosophila melanogaster, Gene Ontology annotations

The process in which the R3/R4 photoreceptors commit to their cell fate. R3 and R4 are paired photoreceptors which contribute the outer rhabdomeres.

Identifier: GO:0007464
Parent terms: is a compound eye photoreceptor fate commitment; part of establishment of ommatidial planar polarity; part of R3/R4 cell differentiation
Aspect: biological process
Evidence codes: IEA electronic annotation; IGI genetic interaction; IMP mutant phenotype; TAS traceable author statement

Genes annotated directly (12):
- aop (anterior open): involved in, IMP PMID:18291359
- bdg (bedraggled): involved in, IGI with dsh PMID:17890365; IGI with Vang PMID:17890365; IGI with stan PMID:17890365; IGI with dgo PMID:17890365; 1 more
- fz (frizzled): involved in, IMP PMID:23524329
- grh (grainy head): involved in, IMP PMID:21215264
- Jra (Jun-related antigen): involved in, TAS PMID:12414186
- kay (kayak): involved in, IMP PMID:18291359
- lola (longitudinals lacking): involved in, IMP PMID:18053694; IEA
- nej (nejire): involved in, IMP PMID:15514061
- pnt (pointed): involved in, IMP PMID:18291359
- Rala (Ras-like protein A): involved in, IMP PMID:21350007
- scrib (scribble): involved in, IMP PMID:19563796
- svp (seven up): involved in, TAS PMID:11105896; IEA
